coenzyme Q10 deficiency disease
Homo sapiens, Rat Genome Database disease ontology annotations

A mitochondrial metabolism disease that is characterized by a deficiency of CoQ10 resulting from reduced biosynthesis.

Identifier: DOID:0050730
Synonyms: coenzyme Q deficiency; CoQ Deficiency; primary coenzyme Q10 deficiency; primary CoQ10 deficiency; ubiquinone deficiency
Parent terms: is a mitochondrial metabolism disease; is a Ataxia; is a Muscle Weakness
Child terms with annotated genes: primary coenzyme Q10 deficiency 1 (4); primary coenzyme Q10 deficiency 2 (1); primary coenzyme Q10 deficiency 3 (1); primary coenzyme Q10 deficiency 4 (1); primary coenzyme Q10 deficiency 5 (1); primary coenzyme Q10 deficiency 6 (1); primary coenzyme Q10 deficiency 7 (2); primary coenzyme Q10 deficiency 8 (1); primary coenzyme Q10 deficiency 9 (1)
Evidence codes: IAGP association of genotype and phenotype; ISS sequence or structural similarity

Genes annotated directly (4):
- APTX (aprataxin): IAGP from ClinVar PMID:24033266
- COQ2 (coenzyme Q2, polyprenyltransferase): IAGP from ClinVar PMID:16400613; IAGP from ClinVar PMID:17855635
- COQ9 (coenzyme Q9): ISS from MouseDO
- PDSS2 (decaprenyl diphosphate synthase subunit 2): ISS from MouseDO

Further genes annotated to more specific terms (8):
COQ4, COQ5, COQ6, COQ7, COQ8A, PDSS1, PPARGC1A, TSC2
